Disease: Epilepsy, Tonic-Clonic, Familial
Species: Homo sapiens
Database: DisGeNET, all sources
UMLS: C0751118
Class: Disease or Syndrome

Score 0.3 or more (10):
- BCHE (butyrylcholinesterase)
- BDNF (brain derived neurotrophic factor)
- CYP2D6 (cytochrome P450 family 2 subfamily D member 6 (gene/pseudogene))
- HBEGF (heparin binding EGF like growth factor)
- FGF2 (fibroblast growth factor 2)
- NGF (nerve growth factor)
- NTF3 (neurotrophin 3)
- OXT (oxytocin/neurophysin I prepropeptide)
- POMC (proopiomelanocortin)
- NES (nestin)
